Disease: Ruijs-Aalfs syndrome
Species: Drosophila melanogaster
Database: Alliance of Genome Resources disease annotations
Description: A syndrome characterized by genomic instability and susceptibility toward early onset hepatocellular carcinoma that has material basis in homozygous or compound heterozygous mutation in SPRTN on 1q42.2.
Identifier: DOID:0111264
Synonyms: progeroid features-hepatocellular carcinoma predisposition syndrome; RJALS
Parent terms: is a autosomal recessive disease; is a syndrome; is a progeria; is a hepatocellular carcinoma; is a Genomic Instability; is a Growth Disorders
Evidence codes: IEA electronic annotation

Associated genes (1):
- mh (maternal haploid): implicated via orthology, IEA based on SPRTN (Hsa)
